# poly-pyrimidine tract binding (GO:0008187)

Organism: Danio rerio
Source: FishEnrichr library GO Molecular Function 2018
Set type: genes annotated to a Gene Ontology molecular function

Genes (12):
cirbpa cirbpb dazap1 pabpc1a pabpc1l pabpc4 rbms1a rbms2a rbms2b rbms3 u2af2a u2af2b
